Organism: Homo sapiens
Source: Comparative Toxicogenomics Database

Marker or mechanism genes (7):
- HDAC4 (histone deacetylase 4): PMID 22711276
- HDAC1 (histone deacetylase 1): PMID 22711276
- KCNK3 (potassium two pore domain channel subfamily K member 3): OMIM 615344
- BMPR2 (bone morphogenetic protein receptor type 2): PMID 25460361
- CAV1 (caveolin 1): OMIM 615343
- HDAC5 (histone deacetylase 5): PMID 22711276
- SMAD9 (SMAD family member 9): OMIM 615342

Disease: Familial Primary Pulmonary Hypertension
Identifier: MESH:D065627
